ROM1 (Homo sapiens): relations recorded in MSigDB transcription factor motif sets

ROM1 has its expression controlled by ATF4; BACH1; BACH2; ELF2; ELK1; ESR1; FOXA1; GABPA; GABPB2; GTF3A; ITGAL; JUN; MAFG; NFE2; NFE2L1; NFE2L2; NR1H4; PDX1; PPARA; SP1; SP3; TCF3; ZEB1.